# hormone receptor binding

Organism: Sus scrofa
Source: Gene Ontology annotations
Aspect: molecular function
Evidence codes: IBA biological aspect of ancestor; IEA electronic annotation

Binding to a receptor for a hormone.

Genes annotated directly (4):
- FABP4 (fatty acid binding protein 4): enables, IEA
- NPPC (natriuretic peptide C): enables, IBA; IEA
- NPPA (natriuretic peptide A): enables, IBA; IEA
- NPPB (natriuretic peptide B): enables, IBA; IEA

Further genes annotated to more specific terms (19):
PSMC5, ADCYAP1, GNRH2, PTPN11, UCN2, JAK2, GNAO1, GPHB5, PTH, TYK2, CCK, JAK3, GH1, CRH, UCN, PTHLH, GPHA2, JAK1, GNRH1

Identifier: GO:0051427
Parent terms: is a signaling receptor binding
Child terms with annotated genes: growth hormone receptor binding (5); peptide hormone receptor binding (14)
